# protein N-linked glycosylation via asparagine (GO:0018279)

Organism: Homo sapiens
Source: miEAA, GO Annotations indirect mature

microRNAs (360):
hsa-miR-4669, hsa-miR-660-3p, hsa-miR-7160-5p, hsa-miR-324-3p, hsa-miR-6765-3p, hsa-miR-30c-2-3p, hsa-miR-93-5p, hsa-miR-6739-3p, hsa-miR-3170, hsa-miR-181a-5p, hsa-miR-6730-5p, hsa-miR-887-5p, hsa-miR-4769-3p, hsa-miR-4680-5p, hsa-miR-6807-5p, hsa-miR-4465, hsa-miR-1827, hsa-miR-510-5p, hsa-miR-204-5p, hsa-miR-30d-5p, hsa-miR-3973, hsa-miR-1307-3p, hsa-miR-5586-5p, hsa-miR-8082, hsa-miR-6849-3p,
hsa-miR-6513-3p, hsa-miR-520e-3p, hsa-miR-3689a-3p, hsa-miR-520c-3p, hsa-miR-765, hsa-miR-5006-5p, hsa-miR-203b-3p, hsa-miR-3198, hsa-miR-8058, hsa-miR-4318, hsa-miR-3974, hsa-miR-8055, hsa-miR-23a-5p, hsa-miR-1-5p, hsa-miR-519a-3p, hsa-miR-377-5p, hsa-miR-22-3p, hsa-miR-1306-5p, hsa-miR-2116-5p, hsa-miR-6511a-3p, hsa-miR-455-3p, hsa-miR-4770, hsa-miR-4273, hsa-miR-4738-3p, hsa-miR-26b-5p,
hsa-miR-1202, hsa-miR-4293, hsa-miR-30c-1-3p, hsa-let-7i-5p, hsa-miR-5009-5p, hsa-miR-301b-3p, hsa-miR-502-3p, hsa-miR-6836-3p, hsa-miR-4279, hsa-miR-30b-3p, hsa-miR-454-3p, hsa-miR-3657, hsa-miR-103a-3p, hsa-miR-432-5p, hsa-miR-4529-3p, hsa-miR-766-3p, hsa-miR-892c-3p, hsa-miR-665, hsa-miR-769-5p, hsa-miR-6741-3p, hsa-miR-1247-3p, hsa-miR-219a-2-3p, hsa-miR-6886-3p, hsa-miR-3685, hsa-miR-520b-3p,
hsa-miR-218-5p, hsa-miR-26a-5p, hsa-miR-3944-5p, hsa-miR-484, hsa-miR-188-3p, hsa-miR-7850-5p, hsa-miR-4684-3p, hsa-miR-515-5p, hsa-miR-6805-3p, hsa-miR-130a-3p, hsa-miR-221-3p, hsa-miR-603, hsa-miR-6752-3p, hsa-miR-324-5p, hsa-miR-3622b-3p, hsa-miR-6817-5p, hsa-miR-520a-5p, hsa-miR-23a-3p, hsa-miR-329-3p, hsa-miR-6736-3p, hsa-miR-892a, hsa-miR-6778-3p, hsa-miR-539-5p, hsa-miR-3938, hsa-miR-5189-3p,
hsa-miR-615-3p, hsa-miR-6086, hsa-miR-6514-5p, hsa-miR-6791-3p, hsa-miR-4430, hsa-miR-6884-5p, hsa-miR-5088-3p, hsa-miR-301a-3p, hsa-miR-5691, hsa-miR-3157-5p, hsa-miR-6852-5p, hsa-miR-155-5p, hsa-miR-18b-5p, hsa-miR-6756-5p, hsa-miR-6501-5p, hsa-miR-21-5p, hsa-miR-372-3p, hsa-miR-18a-3p, hsa-miR-130b-3p, hsa-miR-5006-3p, hsa-miR-6894-5p, hsa-miR-6780a-5p, hsa-miR-924, hsa-miR-8062, hsa-miR-3689c,
hsa-miR-1257, hsa-miR-3666, hsa-miR-4257, hsa-miR-3680-5p, hsa-miR-504-3p, hsa-miR-561-3p, hsa-miR-143-5p, hsa-miR-5685, hsa-miR-6891-3p, hsa-miR-6783-3p, hsa-miR-3121-5p, hsa-miR-19b-3p, hsa-miR-519c-3p, hsa-miR-4695-5p, hsa-miR-302d-3p, hsa-miR-92a-2-5p, hsa-miR-4695-3p, hsa-miR-22-5p, hsa-miR-4676-3p, hsa-miR-1343-3p, hsa-miR-7847-3p, hsa-miR-7977, hsa-miR-766-5p, hsa-miR-4708-5p, hsa-miR-5186,
hsa-miR-4713-5p, hsa-miR-508-5p, hsa-miR-4638-5p, hsa-miR-6511a-5p, hsa-miR-23b-3p, hsa-miR-6788-5p, hsa-miR-7156-5p, hsa-miR-548k, hsa-miR-16-5p, hsa-miR-6872-3p, hsa-miR-4753-3p, hsa-miR-3612, hsa-miR-6743-5p, hsa-miR-1972, hsa-miR-3194-3p, hsa-miR-7703, hsa-miR-6088, hsa-miR-3155b, hsa-miR-302c-3p, hsa-miR-4534, hsa-miR-548av-5p, hsa-miR-4294, hsa-miR-1910-3p, hsa-miR-8081, hsa-miR-4762-5p,
hsa-miR-1297, hsa-miR-877-3p, hsa-miR-362-3p, hsa-miR-128-3p, hsa-miR-10a-5p, hsa-miR-3185, hsa-miR-3689b-3p, hsa-miR-6727-3p, hsa-miR-4793-3p, hsa-miR-6511b-3p, hsa-miR-1267, hsa-miR-30e-5p, hsa-miR-135b-3p, hsa-miR-488-3p, hsa-miR-367-5p, hsa-miR-526b-5p, hsa-miR-6845-3p, hsa-miR-30a-5p, hsa-miR-6738-3p, hsa-miR-937-5p, hsa-miR-1269a, hsa-miR-4722-5p, hsa-miR-512-5p, hsa-miR-1229-3p, hsa-miR-193b-5p,
hsa-miR-150-5p, hsa-miR-8485, hsa-miR-373-3p, hsa-miR-4677-5p, hsa-miR-6747-3p, hsa-miR-7152-5p, hsa-miR-3155a, hsa-miR-6881-3p, hsa-miR-302b-3p, hsa-miR-23c, hsa-miR-621, hsa-miR-7154-3p, hsa-miR-1273h-5p, hsa-miR-3689d, hsa-miR-6855-5p, hsa-miR-219b-3p, hsa-miR-4438, hsa-miR-4423-5p, hsa-miR-143-3p, hsa-miR-6779-5p, hsa-miR-6787-3p, hsa-miR-3682-5p, hsa-miR-3135b, hsa-miR-130a-5p, hsa-miR-211-5p,
hsa-miR-550b-2-5p, hsa-miR-3972, hsa-miR-5693, hsa-miR-24-3p, hsa-miR-4520-2-3p, hsa-miR-375-3p, hsa-miR-3667-3p, hsa-miR-4295, hsa-miR-320e, hsa-miR-15b-5p, hsa-miR-2116-3p, hsa-miR-4722-3p, hsa-miR-5581-3p, hsa-miR-3929, hsa-miR-370-5p, hsa-miR-1236-3p, hsa-miR-519b-3p, hsa-miR-6516-5p, hsa-miR-6826-3p, hsa-miR-4274, hsa-miR-4649-3p, hsa-miR-5004-3p, hsa-miR-519e-5p, hsa-miR-4693-5p, hsa-miR-1304-3p,
hsa-miR-940, hsa-miR-4252, hsa-miR-8054, hsa-miR-1278, hsa-miR-6512-3p, hsa-miR-6768-5p, hsa-miR-4716-5p, hsa-miR-4688, hsa-miR-3622a-3p, hsa-miR-6893-5p, hsa-miR-1289, hsa-miR-4433a-3p, hsa-miR-627-5p, hsa-miR-590-3p, hsa-miR-548at-5p, hsa-miR-6742-5p, hsa-miR-34a-5p, hsa-miR-6720-5p, hsa-miR-520a-3p, hsa-miR-122-5p, hsa-miR-4478, hsa-miR-4690-3p, hsa-miR-6812-3p, hsa-miR-6499-3p, hsa-miR-564,
hsa-miR-10b-5p, hsa-miR-1227-3p, hsa-miR-328-3p, hsa-miR-539-3p, hsa-miR-4309, hsa-miR-874-5p, hsa-miR-7158-3p, hsa-miR-3652, hsa-miR-6851-5p, hsa-miR-19a-3p, hsa-miR-744-3p, hsa-miR-6890-3p, hsa-miR-650, hsa-miR-6505-3p, hsa-miR-5008-5p, hsa-miR-525-5p, hsa-miR-382-5p, hsa-miR-6766-5p, hsa-miR-5690, hsa-miR-492, hsa-miR-302a-3p, hsa-miR-5571-5p, hsa-miR-891a-3p, hsa-miR-384, hsa-miR-3180-5p,
hsa-miR-6829-3p, hsa-miR-938, hsa-miR-6769a-3p, hsa-miR-629-3p, hsa-miR-3679-3p, hsa-miR-23b-5p, hsa-miR-4519, hsa-miR-335-5p, hsa-miR-192-5p, hsa-miR-6715b-3p, hsa-miR-6072, hsa-miR-30c-5p, hsa-miR-4755-5p, hsa-miR-4768-3p, hsa-miR-4668-3p, hsa-miR-6777-3p, hsa-miR-29b-2-5p, hsa-miR-3925-3p, hsa-miR-4284, hsa-miR-520d-3p, hsa-miR-130b-5p, hsa-miR-7854-3p, hsa-miR-485-3p, hsa-miR-25-3p, hsa-miR-377-3p,
hsa-miR-3664-3p, hsa-miR-6756-3p, hsa-miR-2467-3p, hsa-miR-186-3p, hsa-miR-532-3p, hsa-miR-4755-3p, hsa-miR-302e, hsa-miR-3941, hsa-miR-124-3p, hsa-miR-548e-5p, hsa-miR-3127-3p, hsa-miR-98-5p, hsa-miR-6501-3p, hsa-miR-6808-5p, hsa-miR-623, hsa-miR-664b-5p, hsa-miR-939-3p, hsa-miR-1914-5p, hsa-miR-6840-3p, hsa-miR-1913, hsa-miR-4772-3p, hsa-miR-548g-3p, hsa-miR-1976, hsa-miR-4775, hsa-let-7e-5p,
hsa-miR-5681a, hsa-miR-485-5p, hsa-miR-1269b, hsa-miR-323b-3p, hsa-miR-5001-3p, hsa-miR-1-3p, hsa-miR-5698, hsa-miR-129-5p, hsa-miR-5009-3p, hsa-miR-452-5p
